Organism: Homo sapiens
Source: Rat Genome Database disease ontology annotations
Evidence codes: EXP inferred from experiment; IAGP association of genotype and phenotype

Genes annotated directly (2):
- ARAF (A-Raf proto-oncogene, serine/threonine kinase): IAGP from ClinVar PMID:28492532
- SYN1 (synapsin I): EXP from CTD; IAGP from ClinVar; IAGP from OMIM; 7 more

Disease: X-linked epilepsy with variable learning disabilities and behavior disorders
An epilepsy characterized by epilepsy with variable learning disabilities and behavioral disorders in some patients that has material basis in heterozygous or hemizygous mutation in the SYN1 gene on chromosome Xp11.3-p11.2.
Identifier: DOID:0112122
Synonyms: EPILX; EPILX1; X-linked bathing epilepsy; X-linked epilepsy 1 with variable learning disabilities and behavior disorders; X-linked epilepsy-learning disabilities-behavior disorders syndrome; X-linked epilepsy with reflex bathing seizures
Parent terms: is a Epilepsy, X-linked, with or without impaired intellectual development and dysmorphic features
